microRNA set: mitotic chromosome movement towards spindle pole (GO:0007079)
Species: Homo sapiens
Database: miEAA, GO Annotations indirect mature

microRNAs (47):
hsa-miR-302a-3p, hsa-miR-222-3p, hsa-miR-374c-3p, hsa-miR-4455, hsa-miR-192-5p, hsa-miR-744-5p, hsa-miR-1296-5p, hsa-miR-128-3p, hsa-miR-181b-5p, hsa-miR-615-3p, hsa-miR-373-3p, hsa-miR-9-5p, hsa-miR-4496, hsa-miR-1236-3p, hsa-miR-484, hsa-miR-520d-3p, hsa-miR-30d-5p, hsa-miR-215-5p, hsa-miR-524-3p, hsa-miR-7844-5p, hsa-miR-302c-3p, hsa-miR-4484, hsa-miR-149-5p, hsa-miR-877-3p, hsa-miR-125b-5p,
hsa-miR-1229-3p, hsa-miR-302e, hsa-miR-92a-3p, hsa-miR-455-3p, hsa-miR-302d-3p, hsa-miR-525-3p, hsa-miR-3133, hsa-miR-4744, hsa-miR-320a-3p, hsa-miR-7-5p, hsa-miR-520a-3p, hsa-miR-302b-3p, hsa-miR-33a-3p, hsa-miR-520c-3p, hsa-miR-766-3p, hsa-miR-372-3p, hsa-miR-339-5p, hsa-miR-2681-5p, hsa-miR-581, hsa-miR-520e-3p, hsa-miR-186-5p, hsa-miR-520b-3p
